Organism: Homo sapiens
Source: miEAA, miRTarBase mature

microRNAs (21):
hsa-miR-214-5p, hsa-miR-3911, hsa-miR-204-5p, hsa-miR-1273h-5p, hsa-miR-211-5p, hsa-miR-593-5p, hsa-miR-718, hsa-miR-4753-5p, hsa-miR-3616-3p, hsa-miR-7847-3p, hsa-miR-6797-5p, hsa-miR-4717-5p, hsa-miR-4685-3p, hsa-miR-6515-5p, hsa-miR-6514-3p, hsa-miR-3922-5p, hsa-miR-1249-5p, hsa-miR-6811-3p, hsa-miR-6890-3p, hsa-miR-6832-3p, hsa-miR-4287

microRNA set: ADCY5
